# WIPF3

Organism: Homo sapiens
Source: miEAA, miRTarBase mature

microRNAs (11):
hsa-miR-6787-3p hsa-miR-6837-5p hsa-miR-744-5p hsa-miR-7113-5p hsa-miR-4772-3p hsa-miR-1304-3p hsa-miR-4685-5p hsa-miR-1306-5p hsa-miR-6823-5p hsa-miR-6736-3p hsa-miR-6890-3p
